AATK
Homo sapiens, miEAA, NPInter mature

microRNAs (6):
hsa-miR-1224-3p, hsa-miR-127-5p, hsa-miR-296-3p, hsa-miR-338-3p, hsa-miR-708-3p, hsa-miR-22-3p
